Organism: Drosophila melanogaster
Source: Gene Ontology annotations
Aspect: molecular function
Evidence codes: ISS sequence or structural similarity

Genes annotated directly: enables, ISS (5):
- CG7900 (uncharacterized protein)
- CG7910 (uncharacterized protein)
- CG5112 (uncharacterized protein)
- CG8839 (uncharacterized protein)
- CG5191 (uncharacterized protein)

GO term: fatty acid amide hydrolase activity
Catalysis of the hydrolysis of a fatty acid amide to yield a fatty acid.
Identifier: GO:0017064
Parent terms: is a hydrolase activity, acting on carbon-nitrogen (but not peptide) bonds, in linear amides
